Set: tat
Organism: Homo sapiens
Source: Harmonizome dataset GeneRIF Biological Term Annotations
Set type: biological term
Association: gene-biological term associations from literature-supported statements describing functions of genes
Measurement: association by literature curation
tyrosine aminotransferase. This nuclear gene encodes a mitochondrial protein tyrosine aminotransferase which is present in the liver and catalyzes the conversion of L-tyrosine into p-hydroxyphenylpyruvate. Mutations in this gene cause tyrosinemia (type II, Richner-Hanhart syndrome), a disorder accompanied by major skin and corneal lesions, with possible mental retardation. A regulator gene for tyrosine aminotransferase is X-linked. [provided by RefSeq, Jul 2008] (NCBI Entrez Gene Database, 6898)

Genes (148):
ACE, ADA, ADCY4, ADCY9, AFF1, AFF4, APOA1, APP, ATAT1, BCL2, BCL6, BID, BRD4, CAV1, CCL2, CCNT1, CD274, CD28, CD4, CDK2, CDK5R1, CDK9, CDKN2A, CEBPB, CFLAR,
CIITA, CNTF, CPSF3, CREBBP, CTDP1, CX3CR1, CXCL10, CXCR4, CYBB, DDX3X, DEFB4A, DICER1, DPP4, E2F4, EGR1, EGR2, EGR3, EIF2AK2, ELOC, F2, FAS, FASLG, GRIN2A, GRN, HDAC1,
HDAC2, HDAC6, HEXIM1, HLA-C, HMGA1, HNRNPA1, HNRNPK, HSPG2, HTATSF1, ICAM1, IFNG, IFNGR1, IL10, IL1B, IL7, IL7R, IRF1, IRF7, ITGAV, ITGB3, JUN, KAT2B, KAT5, KIF11, LIFR,
LMNB2, LY96, MAP2, MAPK1, MAPK14, MIR128-1, MIR155, MIR217, MIR32, MMP9, MST1R, MSX1, MYC, NFATC2, NFKB1, NFKBIA, NOS2, NOTCH2, NOX4, NPM1, NUCKS1, OCLN, OGG1, PAFAH1B1, PAK1,
PAX3, PAX7, PAX9, PDGFB, PDLIM7, PIK3CG, PLSCR1, PPP1CC, PRKCB, PRKCD, PRKCZ, PRMT6, PTGS2, PTK2, RBL2, RN7SK, RPS6KA3, SELE, SERPINC1, SETD7, SETDB1, SIRT1, SLC2A1, SLC7A11, SMARCB1,
SMOX, SNAP23, SOD2, SP1, SP3, SQSTM1, SRSF2, SRSF5, STAT1, TAT, TCF7L2, TERT, TLR4, TNF, TNFSF10, TP53, TP73, TRAF3, TRIM22, VCAM1, XCL1, XPO1, YY1
